Organism: Homo sapiens
Source: Human Phenotype Ontology gene annotations

Genes with this phenotype in their diseases (3):
- GFM2 (GTP dependent ribosome recycling factor mitochondrial GFM2): Combined oxidative phosphorylation defect type 39 (ORPHA:565624, frequent)
- SAMHD1 (SAM and HD domain containing deoxynucleoside triphosphate triphosphohydrolase 1): Aicardi-Goutieres syndrome 5 (OMIM:612952)
- TREX1 (three prime repair exonuclease 1): Aicardi-Goutieres syndrome 1 (OMIM:225750)

Phenotype: Deep white matter hypodensities
Multiple areas of darker than expected signal on magnetic resonance imaging emanating from the deep cerebral white matter.
Identifier: HP:0007321
Synonyms: Deep cerebral white matter hypodensities
Parent terms: is a Hypointensity of cerebral white matter on MRI
